Set: cystic echinococcosis
Species: Homo sapiens
Database: Harmonizome dataset DISEASES Text-mining Gene-Disease Association Evidence Scores
Description: An echinococcosis that is caused by the larvae of Echinococcus granulosus. Hepatic involvement can result in abdominal pain, a mass in the hepatic area, and biliary duct obstruction. Pulmonary involvement can produce chest pain, cough, and hemoptysis. Rupture of the cysts produce fever, urticaria, eosinophilia, and anaphylactic shock, as well as cyst dissemination. Brain, bone, heart can also be infected. (Human Disease Ontology, DOID_1495)
Set type: disease
Association: gene-disease associations from automated text-mining of biomedical literature
Measurement: association by text-mining

Genes (36):
- RRAGB (Ras related GTP binding B)
- EEF1B2 (eukaryotic translation elongation factor 1 beta 2)
- LAMC2 (laminin subunit gamma 2)
- SMAD9 (SMAD family member 9)
- PTDSS1 (phosphatidylserine synthase 1)
- CHD1 (chromodomain helicase DNA binding protein 1)
- PLEKHG5 (pleckstrin homology and RhoGEF domain containing G5)
- AVPR2 (arginine vasopressin receptor 2)
- MED28 (mediator complex subunit 28)
- ACOT13 (acyl-CoA thioesterase 13)
- SCAI (suppressor of cancer cell invasion)
- BOC (BOC cell adhesion associated, oncogene regulated)
- EEF1A1P6 (eukaryotic translation elongation factor 1 alpha 1 pseudogene 6)
- WDR11 (WD repeat domain 11)
- NOL3 (nucleolar protein 3)
- AKAP13 (A-kinase anchoring protein 13)
- UBR5 (ubiquitin protein ligase E3 component n-recognin 5)
- PRDX6 (peroxiredoxin 6)
- PRRC2A (proline rich coiled-coil 2A)
- TSPO (translocator protein)
- PRSS21 (serine protease 21)
- EEF1A1 (eukaryotic translation elongation factor 1 alpha 1)
- SP7 (Sp7 transcription factor)
- TCHH (trichohyalin)
- HLA-DQB1 (major histocompatibility complex, class II, DQ beta 1)
- HLA-DRB1 (major histocompatibility complex, class II, DR beta 1)
- HLA-DMA (major histocompatibility complex, class II, DM alpha)
- WDFY2 (WD repeat and FYVE domain containing 2)
- MAEA (macrophage erythroblast attacher, E3 ubiquitin ligase)
- HLA-DQB3 (major histocompatibility complex, class II, DQ beta 3)
- CD4 (CD4 molecule)
- GSTA3 (glutathione S-transferase alpha 3)
- GSTA2 (glutathione S-transferase alpha 2)
- GSTA4 (glutathione S-transferase alpha 4)
- GSTA1 (glutathione S-transferase alpha 1)
- FOXP3 (forkhead box P3)
